# ACTWSNACTNY UNKNOWN

Organism: Homo sapiens
Source: Enrichr library Genome Browser PWMs
Set type: genes with a predicted binding motif of a transcription factor near the promoter
Resource: http://hgdownload.cse.ucsc.edu/goldenPath/hg18/database/

Genes (108):
- ZFYVE19 (zinc finger FYVE-type containing 19)
- NRAP (nebulin related anchoring protein)
- TRAF7 (TNF receptor associated factor 7)
- PPCDC (phosphopantothenoylcysteine decarboxylase)
- CNOT4 (CCR4-NOT transcription complex subunit 4)
- ESPL1 (extra spindle pole bodies like 1, separase)
- COL25A1 (collagen type XXV alpha 1 chain)
- TMEM115 (transmembrane protein 115)
- LRWD1 (leucine rich repeats and WD repeat domain containing 1)
- STAU1 (staufen double-stranded RNA binding protein 1)
- CERT1 (ceramide transporter 1)
- FOXO1 (forkhead box O1)
- HSCB (HscB mitochondrial iron-sulfur cluster cochaperone)
- FNTB (farnesyltransferase, CAAX box, subunit beta)
- BSG (basigin (Ok blood group))
- XPO1 (exportin 1)
- LOC90701
- SYT3 (synaptotagmin 3)
- PALS2 (protein associated with LIN7 2, MAGUK p55 family member)
- SF3B4 (splicing factor 3b subunit 4)
- MASP2 (MBL associated serine protease 2)
- SLC38A9 (solute carrier family 38 member 9)
- ZC4H2 (zinc finger C4H2-type containing)
- HIRIP3 (HIRA interacting protein 3)
- LIG1 (DNA ligase 1)
- DNAJC14 (DnaJ heat shock protein family (Hsp40) member C14)
- INO80E (INO80 complex subunit E)
- HIS1
- RASD1 (ras related dexamethasone induced 1)
- MYL6B (myosin light chain 6B)
- PSMD11 (proteasome 26S subunit, non-ATPase 11)
- COPG2 (coat protein complex I subunit gamma 2)
- AHCYL2 (adenosylhomocysteinase like 2)
- NHERF1 (NHERF family PDZ scaffold protein 1)
- GMPR2 (guanosine monophosphate reductase 2)
- TOP3A (DNA topoisomerase III alpha)
- NEDD8 (NEDD8 ubiquitin like modifier)
- CCNA2 (cyclin A2)
- FHIT (fragile histidine triad diadenosine triphosphatase)
- TRPS1 (transcriptional repressor GATA binding 1)
- ACP6 (acid phosphatase 6, lysophosphatidic)
- ARMC5 (armadillo repeat containing 5)
- LOC93343
- RAD54L2 (RAD54 like 2)
- SMCR8 (SMCR8-C9orf72 complex subunit)
- SLC10A7 (solute carrier family 10 member 7)
- APH1A (aph-1A gamma-secretase subunit)
- GNAI2 (G protein subunit alpha i2)
- TMOD3 (tropomodulin 3)
- SPEF1 (sperm flagellar and cilia associated 1)
- CCPG1 (cell cycle progression 1)
- ADM (adrenomedullin)
- RFTN1 (raftlin, lipid raft linker 1)
- FYCO1 (FYVE and coiled-coil domain autophagy adaptor 1)
- MRPL50 (mitochondrial ribosomal protein L50)
- LOC51249
- DHX30 (DExH-box helicase 30)
- ALKBH4 (alkB homolog 4, lysine demethylase)
- ATL3 (atlastin GTPase 3)
- ZNF274 (zinc finger protein 274)
- DPF1 (double PHD fingers 1)
- IZUMO1 (izumo sperm-oocyte fusion 1)
- RNF17 (ring finger protein 17)
- PHF13 (PHD finger protein 13)
- SNTG1 (syntrophin gamma 1)
- INTS9 (integrator complex subunit 9)
- RCN3 (reticulocalbin 3)
- CARD9 (caspase recruitment domain family member 9)
- KMT2D (lysine methyltransferase 2D)
- SOX2 (SRY-box transcription factor 2)
- NUMB (NUMB endocytic adaptor protein)
- LINC03124 (long independently transcribed non-coding RNA 3124)
- BBX (BBX high mobility group box domain containing)
- C19orf44 (chromosome 19 open reading frame 44)
- BCKDK (branched chain keto acid dehydrogenase kinase)
- KAT2A (lysine acetyltransferase 2A)
- GRWD1 (glutamate rich WD repeat containing 1)
- ZNF189 (zinc finger protein 189)
- TMEM150A (transmembrane protein 150A)
- AP2M1 (adaptor related protein complex 2 subunit mu 1)
- STMN2 (stathmin 2)
- MSL3 (MSL complex subunit 3)
- TMEM245 (transmembrane protein 245)
- BCL11A (BCL11 transcription factor A)
- ZCCHC8 (zinc finger CCHC-type containing 8)
- LOC145497
- DNAJC17 (DnaJ heat shock protein family (Hsp40) member C17)
- TSPAN6 (tetraspanin 6)
- NFXL1 (nuclear transcription factor, X-box binding like 1)
- PDIR
- TBC1D10B (TBC1 domain family member 10B)
- CA11 (carbonic anhydrase 11 (inactive))
- HSPB9 (heat shock protein family B (small) member 9)
- FAM120C (family with sequence similarity 120 member C)
- FGF14 (fibroblast growth factor 14)
- WDTC1 (WD and tetratricopeptide repeats 1)
- POLK (DNA polymerase kappa)
- ZSWIM9 (zinc finger SWIM-type containing 9)
- ADO (2-aminoethanethiol dioxygenase)
- HMBOX1 (homeobox containing 1)
- ANKS1A (ankyrin repeat and sterile alpha motif domain containing 1A)
- KBTBD6 (kelch repeat and BTB domain containing 6)
- TBXT (T-box transcription factor T)
- LOC51058
- CEP97 (centrosomal protein 97)
- CALR3 (calreticulin 3)
- JARID2 (jumonji and AT-rich interaction domain containing 2)
- KCNJ2 (potassium inwardly rectifying channel subfamily J member 2)
